Set: NOG1
Organism: Saccharomyces cerevisiae
Source: YeastEnrichr library PPI Hubs BioGRID 2018
Set type: interaction partners of the named gene

Genes (141):
ALB1, APM1, ARX1, ASK10, BCK1, BRE5, BRX1, BUD20, CBF5, CDC28, CIC1, CKA1, CLU1, CRM1, CSE4, DBP10, DBP2, DBP7, DCP2, DHH1, DPB2, DRS1, DSN1, DSS4, EBP2,
ECM1, EFG1, ELA1, ERB1, FOB1, FPR3, FPR4, GAL4, GCN5, GLC7, HAS1, HHT1, HHT2, HRK1, HSP104, HTA2, IPI1, IPI3, JIP5, KCC4, KIN4, KNS1, LAS1, LOC1, LSG1,
MAK11, MAK21, MAK5, MMS22, MPT5, MRT4, NBP1, NIP7, NMD3, NOC2, NOC3, NOC4, NOG1, NOG2, NOP1, NOP12, NOP13, NOP15, NOP16, NOP2, NOP4, NOP53, NOP58, NOP7, NOP9,
NSA1, NSA2, NUG1, NUP100, NUP116, NUP42, ORC1, PKH3, PMP1, PRP43, PUF2, PUF6, REA1, RGC1, RIX1, RKR1, RLP24, RLP7, RPC82, RPF1, RPF2, RPL11A, RPL16A, RPL17A, RPL18A,
RPL20A, RPL24A, RPL25, RPL27A, RPL2A, RPL3, RPL4B, RPL5, RPL7A, RPN11, RRP1, RRP14, RRP15, RRP17, RRP5, RRS1, RSA4, RTK1, RVB1, RVB2, SBP1, SDA1, SGF73, SPB1, SPB4,
SPT5, SSB2, SSF1, SUS1, TAF12, TIF5, TIF6, TMA16, TOM1, TRM112, UBC9, UBP10, UBP3, ULP2, VAM6, YTM1
